Organism: Rattus norvegicus
Source: Reactome, Enrichment Map gene sets
Note: members projected from human orthologs

Genes (5):
ENSRNOG00000063771, Prps1, Prps1l1, Prps1l3, Prps2

Pathway: PRPP biosynthesis
Identifier: 10183931
